Organism: Mus musculus
Source: Alliance of Genome Resources curated wild-type expression
Aspect: anatomical structure

Genes expressed here (12):
- Hmgb1 (high mobility group box 1): (TS22, immunohistochemistry) PMID:23860260
- Esr1 (estrogen receptor 1 (alpha)): (TS22, immunohistochemistry) PMID:18513276
- Matn1 (matrilin 1, cartilage matrix protein): (TS22, immunohistochemistry) PMID:23860260
- Ofcc1 (orofacial cleft 1 candidate 1): (TS22, RNA in situ) PMID:19766735
- Irx1 (Iroquois homeobox 1): (TS22, RNA in situ) PMID:11472848
- Gli1 (GLI-Kruppel family member GLI1): (TS22, RNA in situ) PMID:11472848
- Gas1 (growth arrest specific 1): (TS22, RNA in situ) PMID:11356029
- Ccn1 (cellular communication network factor 1): (TS22, RNA in situ) PMID:1419914
- Ihh (Indian hedgehog): (TS22, RNA in situ) PMID:18651652
- Gli2 (GLI-Kruppel family member GLI2): (TS22, RNA in situ) PMID:11472848
- Sox9 (SRY (sex determining region Y)-box 9): (TS22, immunohistochemistry) PMID:23860260
- Dipk2a (divergent protein kinase domain 2A): (TS22, RNA in situ) PMID:18651652

Structure: metatarsus cartilage condensation
Identifier: EMAPA:32951
Parent terms: is a hindlimb digit cartilage condensation; part of hindlimb digit
